autosomal recessive limb-girdle muscular dystrophy type 2W
Homo sapiens, Alliance of Genome Resources disease annotations

An autosomal recessive limb-girdle muscular dystrophy that has material basis in compound heterozygous mutation in the LIM zinc finger domain containing 2 gene (LIMS2) on chromosome 2q14.

Identifier: DOID:0110288
Synonyms: autosomal recessive muscular dystrophy with cardiomyopathy and triangular tongue; LGMD2W; limb-girdle muscular dystrophy, type 2W
Parent terms: is a autosomal recessive limb-girdle muscular dystrophy
Evidence codes: IAGP association of genotype and phenotype

Associated genes (1):
- LIMS2 (LIM zinc finger domain containing 2): implicated, IAGP
